DGKE
Homo sapiens, miEAA, miRTarBase mature

microRNAs (50):
hsa-miR-122-5p hsa-miR-1267 hsa-miR-1304-3p hsa-miR-1306-5p hsa-miR-143-5p hsa-miR-3135b hsa-miR-3194-3p hsa-miR-3199 hsa-miR-3652 hsa-miR-365a-5p hsa-miR-365b-5p hsa-miR-367-5p hsa-miR-4258 hsa-miR-433-3p hsa-miR-4423-5p hsa-miR-4430 hsa-miR-4530 hsa-miR-455-3p hsa-miR-4695-3p hsa-miR-4707-3p hsa-miR-4740-3p hsa-miR-504-3p hsa-miR-548a-3p hsa-miR-548ae-3p hsa-miR-548ah-3p
hsa-miR-548aj-3p hsa-miR-548am-3p hsa-miR-548aq-3p hsa-miR-548ar-3p hsa-miR-548az-3p hsa-miR-548e-3p hsa-miR-548f-3p hsa-miR-548j-3p hsa-miR-548x-3p hsa-miR-552-3p hsa-miR-556-5p hsa-miR-5582-3p hsa-miR-5691 hsa-miR-572 hsa-miR-615-3p hsa-miR-6501-5p hsa-miR-6805-3p hsa-miR-6807-5p hsa-miR-6858-3p hsa-miR-6890-3p hsa-miR-7154-5p hsa-miR-744-3p hsa-miR-764 hsa-miR-8052 hsa-miR-922
